# transient neonatal diabetes mellitus 1

Organism: Homo sapiens
Source: Alliance of Genome Resources disease annotations
Evidence codes: IAGP association of genotype and phenotype

A transient neonatal diabetes mellitus that has material basis in overexpression of the paternal allele of the imprinted locus at chromosome 6q24, which contains only 2 expressed genes, PLAGL1 and HYMAI.

Associated genes (1):
- ZFP57 (ZFP57 zinc finger protein): implicated, IAGP

Identifier: DOID:0061173
Synonyms: 6q24-related diabetes mellitus; 6q24-related transient neonatal diabetes mellitus; 6q24-Tndm; TNDM1; TNDM type 1
Parent terms: is a transient neonatal diabetes mellitus
